L-phenylalanine catabolic process (GO:0006559)
Caenorhabditis elegans, WormEnrichr library GO Biological Process AutoRIF

Set type: genes linked to the term through PubMed papers that mention both

Genes (22):
aak-2, rsks-1, F46C5.9, gcn-2, rde-11, sir-2.1, rrf-1, daf-16, frpr-4, eat-2, rde-10, rde-12, flp-13, hif-1, rsd-6, rde-1, egl-46, bec-1, acc-1, inf-1, skn-1, acc-2
